Transcription factor: ARNT (aryl hydrocarbon receptor nuclear translocator) (part 7 of 7)
Species: Homo sapiens
Database: UniBind robust binding sites
Method: ChIP-seq peaks with a well-placed motif match, within 1000 bases of a transcription start site; from most of the collection's experiments

Genes with a site, most supported first, continued:
PRR18, LOC107986669, MPC1, ENSG00000261420, RPS6KA2, AL023775.2, RNASET2, ENSG00000249141, MIR3939, CEP43, Z94721.1, ENSG00000272980, Z94721.3, GPR31, UNC93A, ENSG00000146521, AFDN, LINC01558, AL611929.1, ENSG00000237987, AL138918.1, SMOC2, LOC101929460, ENSG00000226445, THBS2,
WDR27, C6orf120, ENSG00000285733, AL354892.2, AL603783.1, AL596442.4, AL596442.2, PSMB1, TBP, PDCD2, LOC442497, PDGFA, PRKAR1B-AS2, DNAAF5, PRKAR1B, ADAP1, COX19, AC073957.1, GPR146, ZFAND2A, ZFAND2A-DT, MICALL2, ENSG00000225981, MAFK, TMEM184A,
LOC105375303, ELFN1, ENSG00000205971, ELFN1-AS1, MAD1L1, SNX8, CHST12, LFNG, BRAT1, IQCE, GNA12, ENSG00000283991, AC072054.1, AC092428.1, AP5Z1, RADIL, RNF216P1, RBAK, RBAK-RBAKDN, OR10AH1P, ZNF890P, WIPI2, AC092171.4, ENSG00000273084, LINC02983,
MIR589, FBXL18, ACTB, AC006483.2, FSCN1, RNF216, AIMP2, PMS2, EIF2AK1, AC004895.1, USP42, FAM220A, SMIM10L3, RAC1, DAGLB, KDELR2, GRID2IP, ZNF853, ZNF316, ZNF12, C1GALT1, RPA3, UMAD1, ENSG00000283549, GLCCI1,
ENSG00000233108, ICA1, ENSG00000271526, AC004852.2, LOC105375148, AC004936.1, PHF14, AC004160.1, AC004160.2, TMEM106B, VWDE, ENSG00000213875, ETV1, MEOX2, SOSTDC1, ENSG00000287799, ANKMY2, BZW2, AC073333.1, TSPAN13, AGR3, AHR, LOC101927609, ENSG00000283321, SNX13,
ENSG00000279048, TWIST1, AC003986.3, POLR1F, ITGB8, DNAH11, CDCA7L, RAPGEF5, AC002480.2, IL6, TOMM7, ENSG00000286703, KLHL7, ENSG00000230658, MALSU1, IGF2BP3, ENSG00000289109, CCDC126, FAM221A, AC006026.3, AC003044.1, PALS2, OSBPL3, CYCS, ENSG00000239622,
AC005165.3, LOC100506236, ENSG00000290106, MIR148A, AC010719.1, ENSG00000288962, CBX3, HNRNPA2B1, SNX10, LINC02981, LINC03095, ENSG00000253552, HOXA4, HOXA5, HOXA-AS3, HOXA9, HOXA10, HOXA10-HOXA9, HOXA11, HOXA11-AS, ENSG00000273961, AC004080.2, ENSG00000233830, HIBADH, TAX1BP1,
TAX1BP1-AS1, AC005013.1, TRIL, AC005162.2, LOC128966558, CPVL, CHN2, AC004593.2, PRR15, ENSG00000223813, ENSG00000225264, DPY19L2P3, WIPF3, PLEKHA8, RPS27P16, GGCT, ENSG00000196295, AC005154.3, ENSG00000281039, GARS1, MINDY4, GHRHR, ENSG00000271027, ITPRID1, PDE1C,
AC018637.1, SLC25A5P5, LSM5, AVL9, KBTBD2, RP9P, RN7SL505P, NT5C3A, BBS9, RP9, ENSG00000228015, BMPER, NPSR1, DPY19L1, ENSG00000287249, AC009531.1, HERPUD2, HERPUD2-AS1, ENSG00000232736, ENSG00000274328, AC083864.1, MARK2P13, EEPD1, MATCAP2, ANLN,
ELMO1, GPR141, ENSG00000290149, NME8, SFRP4, STARD3NL, TRGV11, TRGV10, ENSG00000289366, TRGV9, AC006033.2, AMPH, VPS41, ENSG00000188185, CDK13, ENSG00000259826, INHBA, ENSG00000289403, GLI3, STK17A, COA1, BLVRA, URGCP, URGCP-MRPS24, UBE2D4,
DBNL, ENSG00000288746, POLM, AEBP1, MIR4649, POLD2, YKT6, NUDCD3, DDX56, OGDH, ZMIZ2, PPIA, H2AZ2, H2AZ2-DT, PURB, AC004854.2, SNHG15, CCM2, FASTKD4, ADCY1, ENSG00000290107, SEPTIN7P2, ENSG00000291208, SYSRN, IGFBP1,
IGFBP3, ENSG00000224547, AC004870.2, LINC03211, TNS3, HUS1, C7orf57, ABCA13, ZPBP, ENSG00000287521, AC124014.1, FIGNL1, ENSG00000290114, GRB10, COBL, POM121L12, RNF138P2, RNU1-14P, LINC01446, ENSG00000213673, VSTM2A, AC011228.2, ENSG00000218586, EGFR, ENSG00000280890,
LANCL2, VOPP1, ENSG00000223475, AC099681.2, ZNF713, ENSG00000249773, MRPS17, CCT6A, PSPH, SUMF2, PHKG1, CHCHD2, ENSG00000233028, ENSG00000223559, LOC650226, AC092447.4, ENSG00000290193, LOC101928401, ENSG00000213650, GUSBP12, MIR3147HG, MIR3147, ENSG00000280225, ENSG00000243981, SAPCD2P4,
LINC02848, AC092634.4, ENSG00000227910, ENSG00000287588, ENSG00000231264, VN1R35P, ZNF727, ENSG00000285544, ENSG00000290564, ENSG00000213644, VN1R38P, ZNF736, ENSG00000232727, ZNF680, ENSG00000286456, BNIP3P44, ZNF107, BNIP3P11, ZNF273, ERV3-1, ENSG00000239985, CCT6A3P, ENSG00000289108, ENSG00000282381, ZNF92,
CCT6P1, LINC03006, CCT6A2P, ENSG00000272693, VKORC1L1, GUSB, ASL, CRCP, ENSG00000290090, RABGEF1P1, KCTD7, ENSG00000284461, LOC100996437, ENSG00000289015, RABGEF1, AC027644.3, ENSG00000271064, ENSG00000289177, GTF2IRD1P1, SBDS, TYW1, ENSG00000291153, PMS2P4, AC005482.1, RNU6-832P,
AUTS2, CT66, GALNT17, SBDSP1, AC211476.2, NSUN5, BCL7B, TBL2, MLXIPL, STX1A, ABHD11, CLDN3, CLDN4, ELN, RFC2, GTF2IRD1, AC211433.2, GTF2I-AS1, PMS2P3, HIP1, POR, MIR4651, TMEM120A, ENSG00000290729, HSPB1,
ENSG00000289059, YWHAG, ZP3, CCDC146, ENSG00000214439, ENSG00000291121, GSAP, ENSG00000273341, AC004921.2, PTPN12, RSBN1L, APTR, PHTF2, TMEM60, ENSG00000281008, MAGI2, GNAI1, SEMA3C, HGF, CACNA2D1, ENSG00000228711, PCLO, ENSG00000230617, SEMA3E, SEMA3D,
GRM3, DMTF1, DMTF1-AS1, TMEM243, RUNDC3B, DBF4, SLC25A40, ADAM22, AC003991.1, STEAP4, TEX47, DPY19L2P4, STEAP1, STEAP2, STEAP2-AS1, ENSG00000105793, ENSG00000280440, CLDN12, ENSG00000273299, AC002458.1, LINC02932, AKAP9, CYP51A1, CYP51A1-AS1, ANKIB1,
KRIT1, ENSG00000285953, ENSG00000289027, GATAD1, TMBIM7P, AC007566.1, PEX1, RBM48, FAM133B, AC000065.1, CDK6, CDK6-AS1, VPS50, GNG11, BET1, CASD1, SGCE, PEG10, RPS3AP25, ENSG00000219807, PPP1R9A, PON3, ENSG00000290101, LOC107986822, DYNC1I1,
SLC25A13, SEM1, DLX5, SDHAF3, ASNS, CCZ1P1, LMTK2, BHLHA15, TECPR1, BRI3, TMEM130, TRRAP, SMURF1, ARPC1A, ENSG00000284292, LOC105375421, ARPC1B, PDAP1, BUD31, PTCD1, CPSF4, ATP5MF, ATP5MF-PTCD1, ZNF789, ZNF394,
ZKSCAN5, ZNF655, ENSG00000272647, ZSCAN25, TRIM4, AZGP1, ZKSCAN1, ZSCAN21, ZNF3, MCM7, AP4M1, TAF6, CNPY4, MBLAC1, AC073842.2, LAMTOR4, ENSG00000288976, TRAPPC14, MIR4658, STAG3, GPC2, CASTOR3P, PMS2P1, ENSG00000272752, ENSG00000290682,
ZCWPW1, MEPCE, PPP1R35, PPP1R35-AS1, AC092849.2, NYAP1, AC092849.3, LRCH4, FBXO24, MOSPD3, GIGYF1, POP7, EPHB4, SLC12A9, SLC12A9-AS1, TRIP6, MIR6875, SRRT, UFSP1, ACHE, MUC3A, AC254629.1, AP1S1, VGF, NAT16,
FIS1, IFT22, COL26A1, CUX1, SH2B2, ORAI2, ALKBH4, LRWD1, MIR5090, RNU6-1136P, LRRC17, FBXL13, ARMC10, DNAJC2, PSMC2, SLC26A5, SLC26A5-AS1, ORC5, ENSG00000271482, SRPK2, PUS7, ATXN7L1, SYPL1, AC005050.3, ENSG00000290116,
CTB-30L5.1, LOC105375440, CCDC71L, PRKAR2B, ENSG00000243193, HBP1, DUS4L, COG5, DUS4L-BCAP29, BCAP29, AC004839.2, CBLL1, CBLL1-AS1, DLD, LAMB1, PNPLA8, DNAJB9, THAP5, ENSG00000279043, ENSG00000227968, IMMP2L, DOCK4, ZNF277, IFRD1, LOC128031837,
ENSG00000288640, LSMEM1, TMEM168, SAMTOR, SMIM30, ENSG00000289630, FOXP2, MIR3666, MDFIC, LINC01393, AC092590.1, CAPZA2, ENSG00000277583, ENSG00000287829, CTTNBP2, LSM8, KCND2, TSPAN12, ING3, CPED1, FAM3C, FEZF1, FEZF1-AS1, AC004594.1, CADPS2,
IQUB, WASL, WASL-DT, GPR37, ENSG00000224897, PPIAP93, ENSG00000234071, GRM8-AS1, GRM8, ZNF800, LINC03012, GCC1, ARF5, SND1, ENSG00000240790, RBM28, RNU7-27P, PRRT4, IMPDH1, RNU7-54P, METTL2B, GARIN1B, CALU, ATP6V1F, FLNC-AS1,
IRF5, TSPAN33, SMO, AHCYL2, STRIP2, SMKR1, LOC105375501, ENSG00000290319, KLHDC10, TMEM209, CEP41, COPG2, AC234644.2, LINC-PINT, MKLN1, PODXL, LOC100506937, EXOC4, LRGUK, SLC35B4, BPGM, CALD1, TMEM140, WDR91, ENSG00000290805,
CNOT4, NUP205, STMP1, FAM180A, AC015987.1, CREB3L2, SVOPL, ATP6V0A4, RNU6-1272P, IFT56, UBN2, AC083880.1, KLRG2, PARP12, KDM7A, KDM7A-DT, ENSG00000241661, SLC37A3, MKRN1, DENND2A, ADCK2, NDUFB2, NDUFB2-AS1, BRAF, MRPS33,
TMEM178B, PIP, GSTK1, TMEM139, CASP2, ENSG00000231840, FAM131B, ZYX, FAM131B-AS2, LOC154761, TPK1, CNTNAP2, CUL1, AC005229.4, EZH2, ENSG00000286171, AC073140.2, RNY4, RNY3, RNY1, GHET1, PDIA4, ZNF786, ZNF398, ZNF783,
LOC155060, ZNF767P, KRABD3, ZNF467, ZNF862, ATP6V0E2, ATP6V0E2-AS1, ENSG00000276538, ACTR3C, LRRC61, ENSG00000188707, REPIN1, ZNF775, LOC728743, ENSG00000289052, ABCB8, ASIC3, LOC128092247, AC010973.2, FASTK, AGAP3, DRC11L, ABCF2, ABCF2-H2BK1, CHPF2,
SMARCD3, AC005486.1, WDR86, RHEB, ENSG00000239911, KMT2C, FABP5P3, LINC01003, XRCC2, ENSG00000214003, ACTR3B, ENSG00000289146, ENSG00000214106, PAXIP1, PAXIP1-DT, HTR5A, HTR5A-AS1, AC099552.5, ENSG00000218672, AC008060.4, LOC105375594, EN2-DT, CNPY1, AC009403.3, RBM33,
RBM33-DT, AC009403.2, SHH, RNF32, RNF32-DT, NOM1, MNX1, ENSG00000243479, ENSG00000229365, UBE3C, DNAJB6, LOC105375610, MIR153-2, PTPRN2, NCAPG2, ESYT2, ZNF596, ENSG00000223508, AC004908.2, FBXO25, TDRP, RPL23AP54, MCPH1, MCPH1-DT, AGPAT5,
ENSG00000249898, LOC124901872, DEFA4, PRAG1, CLDN23, MFHAS1, ERI1, ENSG00000248538, TNKS, MSRA, ENSG00000260093, AC034111.2, MIR1322, ENSG00000253695, PINX1, MTMR9, AF131216.4, TDH-AS1, FAM167A-AS1, RNU6-1084P, FAM167A, ENSG00000269954, NEIL2, CTSB, LONRF1,
TRMT9B, SGCZ, TUSC3, VPS37A, CNOT7, PDGFRL, MTUS1, MTUS1-DT, PCM1, ASAH1, ENSG00000245281, NAT1, LOC100128993, CSGALNACT1-AS1, CSGALNACT1, LPL, ATP6V1B2, GFRA2, ENSG00000273484, NPM2, FHIP2B, HR, HRURF, REEP4, LGI3,
BMP1, PHYHIP, POLR3D, MIR320A, SLC39A14, PPP3CC, SORBS3, PDLIM2, C8orf58, CCAR2, BIN3, EGR3, LOC105379321, ENSG00000253125, RHOBTB2, RHOBTB2-AS1, TNFRSF10B, TNFRSF10B-AS1, CHILL1, LOC254896, ENSG00000284956, TNFRSF10A, TNFRSF10A-DT, CHMP7, R3HCC1,
LOXL2-AS1, ENTPD4, ENSG00000253390, SLC25A37, NKX3-1, AC107373.3, ENSG00000253670, DOCK5, KCTD9, CDCA2, ENSG00000253100, EBF2, PPP2R2A, DPYSL2, PNMA2, ADRA1A, TRIM35, PTK2B, CHRNA2, EPHX2, CLU, SCARA3, MIR3622B, CCDC25, RNU6-1276P,
PBK, LOC100130612, ELP3, ZNF395, FBXO16, FZD3, EXTL3, EXTL3-AS1, INTS9, HMBOX1, HMGB1P23, KIF13B, ENSG00000288735, DUSP4, ENSG00000285601, LEPROTL1, ENSG00000289334, DCTN6, DCTN6-DT, GTF2E2, GSR, UBXN8, PPP2CB, TEX15, NRG1,
POFUT3, MAK16, RNF122, DUSP26, ENSG00000232024, ENSG00000254320, AC092818.1, LINC01605, ZNF703, ERLIN2, LOC102723701, PLPBP, ADGRA2, BRF2, RAB11FIP1, EIF4EBP1, AP006545.3, ASH2L, BAG4, LSM1, DDHD2, AC084024.4, PLPP5, NSD3, AC087623.2,
LETM2, FGFR1, AC069120.1, AC016813.1, HTRA4, ADAM9, TM2D2, ADAM3A, ENSG00000254067, LOC100420944, ZMAT4, GOLGA7, GINS4, GPAT4, ENSG00000253133, ANK1, KAT6A, ENSG00000271938, ENSG00000289603, AP3M2, AC103724.3, IKBKB, IKBKB-DT, POLB, DKK4,
VDAC3, ENSG00000254131, SLC20A2, SMIM19, CHRNA6, RNF170, HOOK3, MIR4469, ENSG00000254673, FNTA, POMK, HGSNAT, ENSG00000253884, ENSG00000255166, ENSG00000234713, POTEA, ASNSP1, LINC00293, ATP6V1G1P2, ENSG00000215177, ENSG00000253330, CEBPD, ENSG00000287959, MCM4, PRKDC,
ENSG00000289275, ENSG00000279881, CLXN, ENSG00000286878, PPDPFL, PXDNL, PCMTD1, ENSG00000228801, AC064807.3, ALKAL1, RB1CC1, ENSG00000288818, OPRK1, AC022034.4, ENSG00000206144, ATP6V1H, RGS20, ENSG00000253667, TCEA1, LYPLA1, MRPL15, ENSG00000270980, XKR4-AS1, TMEM68, RPS20,
SNORD54, ENSG00000253603, MOS, CHCHD7, PLAG1, SDR16C5, LOC100419616, BPNT2, LINC01602, FAM110B, ENSG00000288041, UBXN2B, CYP7A1, SDCBP, NSMAF, AC105150.1, TOX-DT, TOX, CA8, RAB2A, ENSG00000251396, AC068389.2, CHD7, AC022182.1, CLVS1,
ENSG00000254119, ENSG00000237810, NKAIN3, ENSG00000285971, SRPK2P1, GGH, TTPA, YTHDF3, ENSG00000270673, ENSG00000253800, MTFR1, PDE7A, ENSG00000272192, DNAJC5B, CRH, MYBL1, VCPIP1, C8orf44-SGK3, SGK3, MCMDC2, ENSG00000245910, PPP1R42, CSPP1, COPS5, ARFGEF1,
ARFGEF1-DT, RPL17P31, PREX2, C8orf34, C8orf34-AS1, LINC01592, LINC01603, SULF1, SLCO5A1, SLCO5A1-AS1, ENSG00000247570, NCOA2, RPL13P11, ENSG00000287230, LACTB2, XKR9, ENSG00000285579, EYA1, MSC-AS1, MSC, TRPA1, ENSG00000250979, KCNB2, AC022893.3, RDH10,
RPL7, RDH10-AS1, UBE2W, ENSG00000258677, ENSG00000286113, ELOC, TMEM70, RNU6-1300P, JPH1, GDAP1, MIR2052HG, CRISPLD1, ENSG00000254023, HNF4G, ZFHX4, PEX2, ENSG00000288756, PKIA, AC068700.1, IL7, ENSG00000285744, HEY1, LOC124902076, LOC124901966, MRPS28,
TPD52, MIR5708, ZBTB10, AC009812.1, ENSG00000253760, ZNF704, AC012533.1, PAG1, LOC105375924, ENSG00000254151, CHMP4C, SNX16, LINC02235, LOC100420845, RALYL, E2F5, ENSG00000260493, AC011773.1, RBIS, CA1, CA3, CA2, ENSG00000253549, WWP1, WWP1-AS1,
CPNE3, RMDN1, DCAF4L2, MMP16, ENSG00000253553, PARAIL, RIPK2, NBN, DECR1, CALB1, TMEM64, LOC124906712, NECAB1, OTUD6B, OTUD6B-AS1, AC103409.1, AF181450.1, TRIQK, AC016885.1, CIBAR1, CIBAR1-DT, RBM12B, RBM12B-DT, RBM12B-AS1, TMEM67,
ENSG00000254387, PDP1, MIR378D2HG, MIR378D2, RAD54B, ESRP1, DPY19L4, CCNE2, NDUFAF6, TP53INP1, AC068189.2, PLEKHF2, RNU6-690P, UQCRB, UQCRB-AS1, MTERF3, PTDSS1, SDC2, TSPYL5, MTDH, AP002982.2, LAPTM4B, RPL30, ENSG00000288752, NIPAL2,
KCNS2, STK3, OSR2, AC016877.3, ENSG00000229625, VPS13B, VPS13B-DT, LOC100420057, MIR599, MIR875, COX6C, AC105328.1, RGS22, AP003472.2, ANKRD46, PABPC1, YWHAZ, ENSG00000253395, ENSG00000202360, ZNF706, RNU7-67P, NACA4P, LINC02845, NCALD, ENSG00000246263,
UBR5, ENSG00000253923, ODF1, ENSG00000253385, AZIN1, ENSG00000253320, ENSG00000289653, ATP6V1C1, AP003550.1, SLC25A32, DCAF13, ENSG00000253477, RIMS2, RPL17P32, ZFPM2, SLC16A14P1, OXR1, ENSG00000253582, ANGPT1, PGAM1P13, RNA5SP275, RSPO2, AC087620.1, EIF3E, ENSG00000243287,
EMC2, NUDCD1, ENY2, PKHD1L1, EBAG9, EBAG9UORF, SYBU, ENSG00000248050, LOC644335, KCNV1, AC009930.1, LINC01609, H2AZP7, CSMD3, AC055788.1, TRPS1, EIF3H, UTP23, RAD21, RAD21-AS1, MIR3610, AARD, SAMD12, ENSG00000281641, TNFRSF11B,
MAL2, CCN3, TAF2, AP005717.2, DEPTOR, ENSG00000245330, MTBP, MRPL13, SNTB1, ENSG00000272502, HAS2-AS1, AC016405.2, SACK1A, SACK1A-AS1, C8orf76, NTAQ1, FBXO32, KLHL38, FAM91A1, FER1L6-AS1, AC100871.2, TYW2, NDUFB9, TATDN1, MTSS1,
ZNF572, SQLE, SQLE-DT, NSMCE2, WASHC5, RFPL4AP5, AC084116.1, ENSG00000253438, LRATD2, CASC11, MYC, PVT1, MIR1204, ENSG00000278324, LINC02912, GSDMC, ENSG00000243402, CYRIB, ADCY8, LOC105375759, KCNQ3, DNAAF11, TMEM71, PHF20L1, TG,
SLA, CCN4, ENSG00000289316, DPPA3P7, ENSG00000225259, ST3GAL1, ENSG00000261220, ENSG00000289050, ZFAT, LOC101927845, KHDRBS3, AC040914.1, LINC02055, COL22A1, KCNK9, ENSG00000289741, TRAPPC9, CHRAC1, ENSG00000280326, AGO2, ENSG00000280303, PTK2, ENSG00000253266, DENND3, DENND3-AS1,
MROH5, LOC124902031, ENSG00000289338, LINC00051, ARC, THEM6, LNCOC1, AC108002.1, SLURP1, ENSG00000253196, LYNX1, LYNX1-SLURP2, ZFP41, ENSG00000264668, GLI4, MINCR, ZNF696, TOP1MT, SCRIB, PUF60, ENSG00000287222, NRBP2, EPPK1, GPAA1, CYC1,
SHARPIN, MAF1, HGH1, MROH1, HSF1, BOP1, DGAT1, SLC52A2, CATSPERQ, FBXL6, CPSF1, AC233992.3, VPS28, TONSL, ZFTRAF1, AC084125.1, KIFC2, TMEM276-ZFTRAF1, TMEM276, PPP1R16A, GPT, SLC33A2, C8orf82, ARHGAP39, RN7SL395P,
ZNF34, ZNF7, COMMD5, ZNF250, ZNF252P-AS1, ZNF252P, C8orf33, AL158832.2, DOCK8, DOCK8-AS1, KANK1, LOC124902108, DMRT2, SMARCA2, VLDLR, VLDLR-AS1, PUM3, ENSG00000289552, LINC01231, RFX3, ENSG00000232104, ENSG00000288963, PLPP6, SPATA6L, CDC37L1,
CDC37L1-DT, RCL1, JAK2, PLGRKT, CD274, RIC1, INCR1, ERMP1, ENSG00000223621, BRD10, MIR4665, RANBP6, UHRF2, GLDC, MAHAC, DMAC1, PTPRD, PTPRD-DT, ENSG00000275130, AL353595.1, TYRP1, LOC100130801, AL161449.2, MPDZ, AL162386.2,
NFIB, ZDHHC21, TTC39B, PSIP1, CCDC171, BNC2, BNC2-AS1, CNTLN, SH3GL2, SAXO1, RRAGA, HAUS6, DENND4C, RPS6, ACER2, AL391834.3, ENSG00000231909, MLLT3, FOCAD, FOCAD-AS1, KLHL9, AL353732.1, MIR31HG, MTAP, ENSG00000264545,
CDKN2A, CDKN2B-AS1, AL449423.1, CDKN2B, AL161628.1, TUSC1, CAAP1, MOB3B, ENSG00000285103, C9orf72, RNA5SP281, ACO1, RIGI, TZMP1, TOPORS, ENSG00000288684, NDUFB6, APTX, DNAJA1, SMU1, B4GALT1, B4GALT1-AS1, CHMP5, BAG1, NFX1,
NOL6, SUGT1P1, ANKRD18B, UBAP2, ENSG00000288949, DCAF12, NUDT2, KIF24, SPMIP6, DNAI1, FAM219A, ENHO, ENSG00000232983, CNTFR, RPP25L, SIGMAR1, GALT, ENSG00000258728, IL11RA, DNAJB5, DNAJB5-DT, PIGO, PIGO-AS1, ATOSB, RUSC2,
ENSG00000288586, ARHGEF39, TPM2, OR13E1P, HRCT1, SPAAR, ENSG00000225639, GLIPR2, CLTA, GNE, RNF38, MELK, ENSG00000250850, AL512604.3, EBLN3P, ZCCHC7, LOC105376034, GRHPR, ZBTB5, POLR1E, FBXO10, TOMM5, ENSG00000256966, TRMT10B, EXOSC3,
SLC25A51, RNU7-124P, ALDH1B1, ENSG00000180071, ENSG00000204860, ENSG00000237557, FAM240B, MIR1299, FRG1HP, LOC124906869, RNA5SP283, LINC01410, AL512625.3, ADGRF5P1, ENSG00000232815, ZNG1E, PIP5K1B, PABIR1, FXN, ENSG00000285130, TJP2, ENTREP1, APBA1, AL162412.1, PTAR1,
SMC5, ENSG00000268364, ENSG00000289159, CEMIP2, ABHD17B, C9orf85, LOC101927234, TMC1, RNA5SP286, RORB, ENSG00000224825, AL137018.1, ENSG00000270954, TRPM6, C9orf40, ENSG00000203321, CARNMT1, NMRK1, OSTF1, PCSK5, GCNT1, PRUNE2, ENSG00000232851, VPS13A, VPS13A-AS1,
CEP78, ENSG00000289440, PSAT1, AL161782.1, RASEF, AL499602.1, FRMD3-AS1, FRMD3, UBQLN1, UBQLN1-AS1, KIF27, QNG1, RMI1, NTRK2, AGTPBP1, NAA35, GOLM1, ISCA1, TUT7, GAS1, ENSG00000214888, ENSG00000290882, ENSG00000234460, CDK20, ENSG00000287750,
NXNL2, CKS2, SECISBP2, SEMA4D, GADD45G, ENSG00000285907, LINC03062, BX470209.2, LINC01508, DIRAS2, SYK, AL162585.1, AL158071.4, LINC00484, AUH, ROR2, SPTLC1, ENSG00000225511, ENSG00000290644, IARS1, CENPP, NOL8, ECM2, IPPK, BICD2,
ANKRD19P, LOC101929748, ENSG00000288271, SUSD3, CARD19, LOC101927993, NINJ1, WNK2, FAM120A, FAM120AOS, ENSG00000289031, MIR548AU, BARX1, BARX1-DT, PTPDC1, ZNF169, LINC02603, PCAT7, FBP1, AOPEP, AL157936.1, MIR23B, MIR3074, MIR27B, MIR24-1,
ENSG00000158169, AL354861.2, ERCC6L2-AS1, ERCC6L2, ENSG00000237212, ZNF367, AL133477.2, HABP4, PRXL2C, AL589843.1, ZNF510, ZNF782, CTSV, AL590705.1, ENSG00000254483, SUGT1P4-STRA6LP, CCDC180, TDRD7, AL512590.3, TMOD1, TRMO, AL499604.1, ANP32B, NANS, TRIM14,
CORO2A, TBC1D2, GALNT12, LOC124902229, TGFBR1, SEC61B, ALG2, AL359710.1, NR4A3, STX17, ENSG00000255145, ERP44, INVS, TEX10, TMEFF1, ZNF189, MRPL50, ENSG00000235901, SMC2, OR13F1, ENSG00000290765, NIPSNAP3A, AL359182.1, ABCA1, CT70,
SLC44A1, FSD1L, TMEM38B, ZNF462, RAD23B, ENSG00000289987, KLF4, RNA5SP293, RPL31P43, ENSG00000169253, ELP1, ABITRAM, CTNNAL1, TMEM245, EPB41L4B, PTPN3, C9orf152, TXN, OR2K2, ECPAS, ZNF483, PTGR1, DNAJC25, DNAJC25-GNG10, LRRC37A5P,
GNG10, SHOC1, UGCG, RNU6-855P, SUSD1, ENSG00000225513, PTBP3, HSDL2, INIP, SLC46A2, ZNF883, ENSG00000291094, SLC31A2, PRPF4, CDC26, WDR31, BSPRY, POLE3, C9orf43, RGS3, ENSG00000237073, PDCD2P1, ZNF618, KIF12, COL27A1,
AKNA, WHRN, ATP6V1G1, TNFSF15, TNC, TRIM32, ASTN2, ENSG00000233516, BRINP1, CDK5RAP2, MEGF9, FBXW2, B3GALT9, PSMD5, PHF19, TRAF1, C5, CNTRL, RAB14, GSN, STOM, LOC102723324, GGTA1, DAB2IP, TTLL11,
NDUFA8, MORN5, LHX6, RBM18, MRRF, PTGS1, AL162424.1, OR1N1, PDCL, RC3H2, RABGAP1, ENSG00000286718, STRBP, MIR601, DENND1A, LHX2-AS1, LHX2, AC006450.1, NR6A1, OLFML2A, WDR38, RPL35, ARPC5L, ENSG00000289285, GAPVD1,
PBX3, ENSG00000229582, MVB12B, ENSG00000253079, LMX1B, LMX1B-DT, AL161731.1, ZBTB43, ZBTB34, RALGPS1, SLC2A8, ZNF79, LRSAM1, RPL12, TTC16, PTRH1, TOR2A, SH2D3C, CDK9, MIR3960, MIR2861, FPGS, ENG, AK1, ST6GALNAC6,
ST6GALNAC6-1, ST6GALNAC4, PIP5KL1, DPM2, EEIG1, AL360268.2, NAIF1, ENSG00000234771, LCN2, BBLN, CIZ1, TRUB2, COQ4, SLC27A4, URM1, CERCAM, AL359091.5, ODF2, SPTAN1, LOC101929270, DYNC2I2, SET, ENSG00000234705, PKN3, ZDHHC12,
ENSG00000223478, ZER1, TBC1D13, ENDOG, LRRC8A, KYAT1, NUP188, DOLK, SH3GLB2, MIGA2, CRAT, PTPA, IER5L, ENSG00000204055, AL353803.5, AL353803.2, LOC105376292, NTMT1, C9orf50, ASB6, PRRX2, PTGES, UBE2V1P4, TOR1A, C9orf78,
USP20, ENSG00000224988, ENSG00000288956, FNBP1, GPR107, ENSG00000289226, NCS1, HMCN2, ASS1, ENSG00000289933, FUBP3, PRDM12, EXOSC2, ABL1, LOC128092248, QRFP, FIBCD1, LAMC3, AIF1L, NUP214, FAM78A, ENSG00000289000, PRRC2B, POMT1, UCK1,
AL160271.2, MED27, SETX, TTF1, CFAP77, BARHL1, GTF3C4, DDX31, AK8, SPACA9, GFI1B, GTF3C5, LOC105376306, RALGDS, SURF6, MED22, SURF1, SURF2, SURF4, STKLD1, REXO4, CACFD1, SLC2A6, FAM163B, SARDH,
VAV2, BRD3, WDR5, ENSG00000273249, RXRA, MIR4669, COL5A1, ENSG00000279935, OLFM1, LINC02907, PPP1R26, MRPS2, PIERCE1, LINC01502, LOC102723971, GLT6D1, KCNT1, UBAC1, NACC2, LINC02846, QSOX2, ENSG00000279813, CCDC187, GPSM1, DKFZP434A062,
DNLZ, SNAPC4, PMPCA, ENTR1, SEC16A, C9orf163, NALT1, MIR4674, EGFL7, AGPAT2, DIPK1B, ENSG00000274356, TMEM141, ENSG00000272896, CCDC183, RABL6, CCDC183-AS1, ENSG00000288873, MAMDC4, TRAF2, MIR4479, LCN12, ENSG00000148362, ABCA2, LINC02908,
NPDC1, ENTPD2, AL807752.3, SAPCD2, UAP1L1, MAN1B1, MAN1B1-DT, DPP7, GRIN1, MIR3621, LRRC26, SSNA1, ANAPC2, TMEM203, NDOR1, RNF229, RNF208, RNF224, NELFB, BX255925.4, BX255925.1, EXD3, NOXA1, ENTPD8, NSMF,
PNPLA7, MRPL41, ZMYND19, ARRDC1, ENSG00000283411, EHMT1, ARRDC1-AS1, CACNA1B-AS2, CACNA1B, MT-TF, MT-RNR1, MT-ND1, MT-TL1, MT-ND3, MT-ND4, MT-CO3, MT-TG, MT-TR, MT-ND4L, MT-ND6, MT-CYB, MT-TE, MT-TT, MT-TP, GYG2,
ARSD, ARSL, MXRA5, PRKX, STS, PUDP, MIR4767, PNPLA4, ENSG00000285679, FAM9B, SHROOM2, AC003666.1, ARHGAP6, MSL3, ENSG00000282840, PRPS2, TMSB4X, ENSG00000289959, EGFL6, TCEANC, RAB9A, OFD1, TRAPPC2, GPM6B, GEMIN8,
GLRA2, MOSPD2, FANCB, ASB9, CLTRN, ENSG00000285602, CA5BP1, CA5B, ZRSR2, AP1S2, ENSG00000289237, MIR548AM, CTPS2, SYAP1, TXLNG, NHS, SCML1, RAI2, SCML2, CDKL5, PPEF1, EIF1AX, AL928596.1, MBTPS2, SMS,
PHEX, PTCHD1, PRDX4, ACOT9, CXorf58, APOO, EIF2S3, LOC124900492, ZFX, ZFX-AS1, PDK3, PCYT1B, POLA1, GK, DMD, ENSG00000233928, AL591378.1, SRSF2P1, ENSG00000230227, FTH1P29, ENSG00000241607, XK, DYNLT3, SYTL5, SRPX,
RPGR, TSPAN7, AF241728.1, MID1IP1, AF241728.2, ENSG00000238123, ENSG00000289570, BCOR, ENSG00000288856, ATP6AP2, MPC1L, AC092473.2, CXorf38, MED14, ENSG00000234636, AC092268.2, USP9X, DDX3X, CASK, ENSG00000287223, MAOA, MAOB, NDP-AS1, RBM39P1, EFHC2,
FUNDC1, KDM6A, MFFP3, KRABD4, ZNF674-AS1, ZNF674, CHST7, SLC9A7, RP2, JADE3, ENSG00000288759, NDUFB11, RBM10, UBA1, CDK16, USP11, ZNF41, ENSG00000196741, ARAF, ENSG00000289890, TIMP1, SYN1, ELK1, UXT, UXT-AS1,
ZNF81, ZNF182, SPACA5, SLC38A5, FTSJ1, PORCN, PORCN-DT, EBP, ENSG00000286268, TBC1D25, RBM3, AC115618.1, WDR13, WAS, SUV39H1, AC231533.1, PCSK1N, PQBP1, TIMM17B, SLC35A2, PIM2, OTUD5, ENSG00000288908, CCDC120, PRAF2,
WDR45, GPKOW, ENSG00000289245, MAGIX, PLP2, SYP, PPP1R3F, ENSG00000286181, ENSG00000290184, USP27X-DT, USP27X, CLCN5, MIR532, MIR188, CCNB3, SHROOM4, MAGED1, XAGE2, FAM156A, KANTR, AL591212.1, KDM5C, IQSEC2, MPV17L2P1, SMC1A,
RIBC1, HSD17B10, PHF8, FAM120C, WNK3, MAGED2, APEX2, VCF2, MAGEH1, MIR4536-2, MIR4536-1, ENSG00000288739, USP51, RRAGB, UBQLN2, NBDY, SPIN3, SPIN2A, FAAH2, ZXDA, SPIN4, LINC01278, ARHGEF9, LOC128031833, AMER1,
AL356317.2, LAS1L, OPHN1, YIPF6, ENSG00000289038, EFNB1, NALF2, AL158141.1, KIF4A, PDZD11, LOC105373244, DLG3, DLG3-AS1, SNX12, FOXO4, MED12, ZMYM3, NONO, TAF1, OGT, ENSG00000196933, RTL5, PIN4, ERCC6L, RPS4X,
CITED1, PHKA1, CHIC1, MAP2K4P1, ENSG00000226515, SLC16A2, RLIM, NEXMIF, UPRT, PBDC1, MAGEE1, ATRX, MAGT1, ATP7A, ENSG00000248503, TAF9B, BRWD3, LOC124905202, ZNF711, SATL1, ENSG00000276892, CHM, DIAPH2, TSPAN6, CSTF2,
XKRX, TRMT2B, CENPI, TIMM8A, BTK, RPL36A, RPL36A-HNRNPH2, GLA, HNRNPH2, ARMCX6, ARMCX3, ZMAT1, BEX5, ARMCX5, ARMCX5-GPRASP2, GPRASP3, BEX4, TCEAL8, BEX2, TCEAL7, BEX3, TCEAL4, TCEAL3, TCEAL1, MORF4L2,
ENSG00000231154, TMSB15B, ENSG00000231728, ENSG00000288597, RADX, RNF128, FRMPD3, PRPS1, ENSG00000289923, TSC22D3, NCBP2L, MID2, PSMD10, ATG4A, NXT2, ACSL4, ENSG00000289365, TMEM164, AMMECR1, CHRDL1, ALG13, LHFPL1, AMOT, PLS3, ENSG00000228532,
DANT2, WDR44, DOCK11, IL13RA1, LINC01285, KIAA1210, PGRMC1, SLC25A5, SLC25A5-AS1, STEEP1, UBE2A, NKRF, ENSG00000289864, SEPTIN6, ENSG00000279601, UPF3B, RNF113A, NDUFA1, ENSG00000101883, NKAPP1, CUL4B, MCTS1, C1GALT1C1, GRIA3, THOC2,
XIAP, STAG2, ENSG00000232412, ENSG00000232599, LOC105373334, ZDHHC9, UTP14A, ENSG00000235189, ELF4, RAB33A, ZNF280C, ENSG00000225046, RBMX2, FIRRE, RAP2C, RAP2C-AS1, HS6ST2, GPC4, GPC3, ENSG00000232068, PHF6, HPRT1, PLAC1, PABIR3, PABIR2,
MOSPD1, RNU6-616P, RTL8B, RTL8C, RTL8A, SMIM10L2B, ZNF449, ZNF75D, SMIM10L2A, SAGE1, CT45A10, SLC9A6, ADGRG4, ENSG00000230079, HTATSF1, ARHGEF6, ENSG00000291054, ZIC3, FGF13-AS1, FGF13, ATP11C, LINC00632, LDOC1, SPANXA2-OT1, SLITRK4,
FMR1, FMR1-AS1, ENSG00000274086, IDS, EOLA1, ENSG00000241489, EOLA1-DT, TMEM185A, ENSG00000224732, EOLA2, EOLA2-DT, MAMLD1, MTMR1, CD99L2, HMGB3, VMA21, AF274853.1, GABRE, CSAG1, MAGEA12, CSAG4, NSDHL, CETN2, ZNF185, LOC124905237,
ENSG00000063587, ENSG00000260081, CCNQ, DUSP9, SLC6A8, BCAP31, ABCD1, PLXNB3, IDH3G, SSR4, PDZD4, L1CAM-AS1, ENSG00000284987, NAA10, HCFC1, TMEM187, MECP2, EMD, RPL10, AC245140.2, DNASE1L1, TAFAZZIN, ATP6AP1, ATP6AP1-DT, GDI1,
FAM50A, LAGE3, UBL4A, SLC10A3, FAM3A, GAB3, DKC1, FUNDC2, CMC4, BRCC3, MTCP1, VBP1, RAB39B, SPRY3, TMLHE, DDX3Y
